# CUA codon-amino acid adaptor activity

Organism: Nakaseomyces glabratus CBS 138
Source: Gene Ontology annotations
Aspect: molecular function
Evidence codes: ISM sequence model; ISO sequence orthology

A triplet codon-amino acid adaptor activity that recognizes a CUA codon.

Genes annotated directly (5):
- tL(UAG)1 (tRNA-Leu): enables, ISM PMID:9023104
- tL(UAG)2 (tRNA-Leu): enables, ISM PMID:9023104
- tL(UAG)3 (tRNA-Leu): enables, ISM PMID:9023104
- tL(UAG)4 (tRNA-Leu): enables, ISM PMID:9023104
- tT(UAG)1mt: enables, ISM PMID:9023104; ISO PMID:12527359

Identifier: GO:0033419
Synonyms: CTA codon-amino acid adaptor activity
Parent terms: is a triplet codon-amino acid adaptor activity
